Gene list: PSMD11
Species: Homo sapiens
Database: Harmonizome dataset Pathway Commons Protein-Protein Interactions
Description: proteasome (prosome, macropain) 26S subunit, non-ATPase, 11. The 26S proteasome is a multicatalytic proteinase complex with a highly ordered structure composed of 2 complexes, a 20S core and a 19S regulator. The 20S core is composed of 4 rings of 28 non-identical subunits; 2 rings are composed of 7 alpha subunits and 2 rings are composed of 7 beta subunits. The 19S regulator is composed of a base, which contains 6 ATPase subunits and 2 non-ATPase subunits, and a lid, which contains up to 10 non-ATPase subunits. Proteasomes are distributed throughout eukaryotic cells at a high concentration and cleave peptides in an ATP/ubiquitin-dependent process in a non-lysosomal pathway. This gene encodes a member of the proteasome subunit S9 family that functions as a non-ATPase subunit of the 19S regulator and is phosphorylated by AMP-activated protein kinase. Alternatively spliced transcript variants have been observed for this gene. [provided by RefSeq, Jul 2012] (NCBI Entrez Gene Database, 5717)
Link: http://www.ncbi.nlm.nih.gov/gene/5717
Set type: interacting protein
Association: protein-protein associations from low-throughput or high-throughput protein-protein interaction data
Measurement: association by data aggregation

Genes (1771):
ANP32B RPL7A NCAPD2 TIMM17B APEH RCC2 STK24 ATXN10 EHD1 CTSH YWHAE TNK2 HSPA12A SMARCA2 CYCS TUBB8 PABPN1 PTPRK TK1 RAC2 NFKB1 H2AZ2 RNF20 DOCK5 KDM1A
ERLIN2 CCT7 HIRA IPO4 LIMS1 RAB10 ADRM1 CDK9 SUPV3L1 SLIRP HSP90AA1 UQCRC2 CNOT1 RPL19 KIDINS220 DYNC1H1 PCNA PRICKLE1 SNRNP40 SEC61B IGSF21 PRCC CAMK2D MYL4 PSMC5
MTA3 BRD8 DNM2 LAS1L TUBGCP2 FSCN1 ATP2B3 ATM DNAJC7 CCT8 PAICS CAPZB PFKM RNF11 SLC2A1 BID AFG3L2 ALAD NAP1L1 SRSF7 USP10 PELP1 TUBG1 VTA1 DNM1L
TUBB1 MAPRE1 RBM14 POLE DDX21 CYRIA MOGS CAD RPL17 ANAPC1 POLR3D GABARAP CFTR ADK ABCF1 SRSF1 CTSD NDUFA2 TOP2A RPL14 ARHGEF7 BAG6 CCDC90B SIK2 FUS
FEN1 PDIA4 CDC5L NELFB ACIN1 NOP58 MPP1 MCM2 RAVER1 SCRIB DDX3X PRKAA2 TARS1 BTRC RPL10A SMARCAD1 YES1 EIF4A1 PARP1 HMGB2 SIK3 ALB SNRPA UBE2L3 FECH
PSMC3 PSMD5 ARHGEF2 PUM1 OGDH ATP5ME SHC1 UTP18 FASN TOX4 IMMT SNX2 HBE1 KRT7 AIMP1 CBL JUP TNPO1 IKBKB NONO CPSF3 ALDH1B1 CUL4B REL CAPN2
TFAM SRPRB IDH2 SGPL1 UBE2Q1 PDIA6 UBL5 ACSM3 CYRIB HSPA8 CLP1 WRNIP1 LPCAT2 ELOC PPP2R5E HNRNPH3 PRKACA ULK3 EPB41L3 EDC4 SPR PSMD12 CAP1 CANX CHERP
MCM6 RPL15 ECI2 STOM OAZ1 HK2 SRP68 NFKB2 FLII KRT78 MBNL1 NTPCR TAF9 TAGLN2 GNA14 TUBB3 INO80B TP53 EIF3I ATP5F1A LRWD1 CDC37 PSMA7 KCTD12 RPLP0
MYO1E CARS1 PRPF4 M6PR SEC31A PSMC1 PSMA4 EXOSC10 CHD4 RPL11 PRPF31 ACTR1A AXIN1 XPO6 SNRPD1 IMPDH2 NBN CKAP5 G3BP1 PDCD5 RARS1 ATAD3C WAPL AP2A2 CNOT12
FKBP4 MDH2 ELOB FAF2 MACROH2A1 RNF32-DT COLGALT1 DIAPH1 GATAD2B AFG2B ILF3 TNKS2 RPS6KA4 YEATS4 SMAD1 ATP6V1B2 ARF5 GDF9 NCOR2 RPS13 GSK3A MAP7D1 NF1 WDR5 SEPTIN7
LENG9 USP20 GEMIN6 PSMD7 MAP2K3 SLX1B ATL3 TUBB TPX2 SIN3A HNRNPM APOE SDCBP RPS16 SYNCRIP SRP54 CAMK2G ESYT1 STK3 LASP1 RRM1 NSUN2 TALDO1 ELAVL1 LSM6
PSMA1 USP24 AP2B1 PSMC2 BRD4 YWHAG EIF2D MDN1 WDR18 PTGES3 SNAP29 GMPS INTS3 PRKN SFXN3 DOCK8 SLC25A24 BMP2K SMC1A PDCD10 ALDOA EEF1G MAGED2 SF3B1 PPP2CB
ALDH1L2 BZW2 ARF1 DAZAP1 AURKA COPA EIF3C USP4 RBBP4 PTPN2 UBA1 NCAPG YTHDC2 BCL7C RPS18 RPL6 SNAP23 SUMO2 APBA2 CPSF1 GEMIN4 GALK1 PRPF8 HBA2 MAP1B
UBAP2L ITSN2 DMAP1 GYS1 EXOC2 PPID TUBB6 KIF5A ATP4A PSMD6 RBM39 ACTC1 NUP155 PGAM5 HBS1L CDK2 HLTF PRDX2 SNRPB RAC1 ATP6AP2 CSNK2B RPL28 MCM7 UBE2E1
ATP2B4 HADHB TGM3 HBZ IGF2BP1 KANSL1 MCM5 IGHG1 G6PD U2AF2 SRP9 FLNA CKB DDX46 HNRNPAB RPS5 VPS28 VCAM1 SMAP2 GP1BB PSMC6 PCNT PDLIM5 MDM2 GTF2B
KRT3 UBE2N KRT81 POLD1 LRRC47 MRPS6 RBX1 CLIC1 NUF2 API5 UBE2S MAP3K11 MYBBP1A SCYL2 IDS HSP90B1 CUL5 FN1 SUB1 LARS1 TCERG1 MAP7 H2BC11 IGF2R PAFAH1B3
PABPC3 EPS8L2 PKN2 MLH1 PRPF6 CNBP CRMP1 INTS12 CDC27 PKM ANXA7 EIF4G2 HSP90AB4P HSD17B10 MVP ATP2B1 SLC7A5 RPL27A VCL CYFIP2 STAG1 THOC1 ANKHD1 MYO1C COASY
MORF4L1 PGK1 RPS6KA3 HSP90AA4P TTC9C NOS2 STAG2 UCK2 RPL38 RPL36 SNU13 G3BP2 RPS9 PURA HBG1 ORC3 ACOX1 PAAF1 SEPTIN9 PICALM ABCD1 GRK5 TUT1 N4BP3 ATP1A2
PAXIP1 PSMD10 RBM7 SRRM2 CORO7 NDUFS1 CHLSN MLKL DIDO1 RAB35 FER GRK2 HSPA1B NAA38 PLS1 PLRG1 PSMB2 SMARCA5 HSPH1 ACTN2 RANBP2 RNF17 ATR RPL12 CCNE1
SARS1 SAR1A ZNF770 TAOK1 TRAPPC3 NOLC1 SMAD4 BABAM1 COPB2 YBX3 SIPA1 NDUFA5 ABCF3 BZW1 MAPK1 RUVBL2 UBA52 TUBA1B RPS25 PSMB7 ENAH SDHB AKAP8 PRP4K GAR1
PSMB6 IPO7 PARVB SLC25A5 PTN FERMT1 ZMPSTE24 CLASP1 CAPZA1 STON2 TTK ADAMTSL4 S100A9 REX1BD SEC22B DHX15 DDX20 ACP1 ATP1A1 SF3B2 LUC7L2 LRRC59 YARS1 FDFT1 KRT16
DDX5 AURKB FAR1 PLS3 UNC45A UBB ALYREF ACTG2 INO80C NCOR1 NIBAN1 RFC4 RNF146 AAK1 MACF1 PRPS2 THRAP3 ARPC3 EXOC3 OTULINL DNAJB11 CSTF1 PLAA PTBP3 VARS1
DCTN2 MSN CCNT1 TRIM21 IARS1 EIF5B CHI3L1 CLTA TMOD3 TUFM TYMS DDB1 CBX3 SRP72 SUMO3 HSPA4 EIF3H HADHA CNOT3 GTF2I BCLAF1 NQO2 PRRC2C PHB2 CALML3
PRMT1 SRSF4 DDX19B CPT1A SNRPD3 ERCC6L COPS4 BRD7 SYMPK DEPDC7 CSNK2A1 SART1 GRB2 ARPC4 KRT8 SERPINH1 RANBP1 GNAO1 VIM DDX39A PSMA3 ANAPC11 ADNP DHX16 RSU1
AMER1 MYH2 SDHA PRR4 SNRNP70 SNRPA1 HNRNPH1 PRKCD CLTC MRPS23 NUP214 AHCY CCNE2 U2AF1 NPM1 GARS1 TRUB1 AQR RFX1 SF3A3 SF3B3 ANAPC2 HIC2 HUWE1 PTPN23
SENP3 ATP6V1A SUGT1 CLINT1 PRDX3 NEURL4 HMGB1 MBD3 PPFIA1 TLE1 DECR1 SNRPF HNRNPA1 CHD3 WASHC5 DDR1 SRPK1 PFDN2 RAD17 GSK3B PPIA LRBA FLOT2 BROX MED4
GTF3C5 ILK ETF1 SKP2 IKBKE HNRNPK PHGDH TUBGCP4 EEF1D AIMP2 PTK2B HELLS TANC2 NRDC EIF4G1 TNFAIP2 INO80E ACTL6A RPS12 SDF2L1 PSMD4 SNRPE NDUFV2 ACLY EEF1A1
RPL21 RPS6 PABPC4 TFG TUBGCP3 MYL12B CNN2 LONP1 UPF2 PSMD1 PAGR1 DSP FLNC VPS51 GULP1 GNAL INTS6 PSMD14 ABCE1 PDAP1 DSG1 CPSF4 EXOC1 SKP1 MRPS28
PPP1CC FANCI TOP1 ITGB2 ATXN2L INO80D TXNL1 ANP32A KNL1 ACTN3 PYCR2 SUN2 RPS6KA6 PTBP1 ZHX1 NSF KIF11 KRT14 LDHA IDH1 NSUN5 NUDT21 KRT17 PPP2R1B XRCC6
VDAC2 HNRNPA0 GSDME RFC3 GTF3C2 SYK FBXO25 GLUD1 DTYMK RCOR1 GNB3 SNRPB2 SND1 GEMIN5 CDC73 RBM48 MYL6 AP2M1 CCNA2 P4HA2 TIMM50 NUP188 PRKCSH IDI1 RNH1
MAGEE2 EMG1 RPL3 GNB1L VPS26A PA2G4 BAG2 KRT10 ZBTB16 HARS1 YLPM1 KHDRBS1 QARS KRT19 CDC26 DAB2 ABRAXAS2 LPCAT1 DNMT1 RNF40 ACTR8 RPLP2 ZC3HC1 PBRM1 RPSA
FUBP1 APOBEC3C SET PRKAB2 EPPK1 AKR7A2 ACOT8 RPS3A HRNR FAF1 PDCD6IP SMARCE1 LYPLA1 ATG3 ANXA2 NDUFS3 SF3A2 LSM12 HSPA6 SEM1 ZBTB7C PPP2CA SRSF6 AZI2 SQSTM1
UBE2NL ACTBL2 CDK1 PRKDC PIK3R2 EIF4A2 CCT3 MEPCE RNF2 RPL27 MAP2K7 RPS19 CLNS1A PON2 HBG2 WIZ RAB11B AGFG1 DDX42 DYNC1LI2 BABAM2 PRKAA1 DYNC1LI1 NR2F2 RPS23
SF1 LIMA1 APRT HAT1 SCCPDH INTS8 LGALS7B COPG1 NUP205 RPS27 ARHGEF1 TNKS VPS35 FBL SRP14 TMED9 DLD PSME4 RPL23A HECW1 MAPK14 NEK9 PFN1 NFATC2 RPS21
CDC23 RIF1 RXRB HSPA5 OXSR1 CCT4 RPS8 SCAP CLIC2 RPL35 SUPT5H FANCD2 RAP2B ECPAS RPL5 LMO7 SFI1 CPSF7 YWHAH PABPC1 PPA2 LRIF1 ILKAP GNAI3 DDX19A
RPL26 GSTO1 SF3B4 H2BC13 TMED2 COPS5 ATP2A1 RPS10 WDR33 CPSF6 ITCH TRAF6 VPS36 SDF4 DHX8 EIF3A TUBA1C ORC2 RUVBL1 KRT18 NUP93 SRSF3 AGPAT5 NACC1 HEATR3
KRT31 LRRC15 SRSF2 SNRPD2 LRRK2 ESYT2 PSME3 H2BC12L RPS6KA1 AP3B1 RPS6KB2 UBE2M STAU1 RPL8 LGALS3BP SLC1A5 TRIM28 DDOST VCP SMARCC1 CAMKK2 TARDBP XPO1 EXOSC6 IST1
DOCK1 PRDX1 SSRP1 MYH10 ITPK1 COMT PSMD9 FKBP8 HSD17B4 PPP2R1A STK4 PCBP1 HIP1 BAZ1A WDR36 RFX5 PIK3R4 STRAP TIA1 PWP1 CCT6A TLN2 KPNB1 EEFSEC ATP1A3
VAPB RPN2 SMC2 SMAD2 ERCC1 STIP1 RPA1 SEC31B RFC2 SQOR CPNE1 SLC3A2 DNAJB1 SART3 TPR SYTL4 XRCC4 KRT4 PUM2 RBBP7 GNAS IKBIP FABP4 HSP90AB1 RRBP1
ACTR2 GALE DOCK2 MRPL43 GLRX3 ATP2A2 MUS81 LDLRAP1 EEF1B2 CSK POGZ PDPK1 CHMP4B KRT9 SSB SEC24C ATP5F1C NECAP2 HACD3 GNB1 MARS1 H3-4 HEATR1 BLM NDC80
BUB1 APBB1IP MSI2 HNRNPF PGAM2 RBBP5 PSMB4 SAR1B ETV6 STXBP3 HNRNPA2B1 HDAC6 HDAC5 GAK SNUPN HNRNPU PUS1 DNAJA2 BUB1B ZW10 CHCHD3 YBX1 SHROOM3 EIF3G ACAT1
VASP TFPT MSH2 CDK3 DDX1 RUNX1T1 COPS2 ALDH18A1 INPPL1 USP15 CLTB MAPK8 OAZ3 ELP1 HNRNPDL UMPS KRT13 FAU GNAI2 MEMO1 RPL22 TAF5L MYO18A CALCOCO2 INO80
CAPG CKAP4 ZYX HMGA1 FARSB ASB11 MRTO4 IPO8 CTPS1 TBK1 COPS6 CDK12 ATAD1 MLEC HSPA2 ALDH3A2 PSMD2 RGPD6 UPF1 NAA15 SLC25A13 RPS15 IKBKG HDAC2 YWHAQ
DDX47 EHMT1 RPL10 FAM120A PARVA DDX39B KLHL12 INSIG2 RPS29 DHX30 XRCC5 ACTB TAF15 THAP1 PSMB3 SLX4IP ESD EIF2S1 PDCD6 SCAF8 MED31 TAF1 KLC1 SEPTIN11 RPL7
CSNK1A1 PPIL1 POLR2E CAPRIN1 CARD9 FLG2 CHD8 ATAD3A KTN1 EIF2S2 PLOD1 METTL13 EPS15L1 BYSL TPM3 NUMB H1-4 PSTPIP2 SEH1L GDI2 OAZ2 GRWD1 MYO1A SH3BP1 FZR1
RAD18 STAB1 NUP153 RANGAP1 ACTR3 MRPL13 DNM1 KTI12 CAPNS1 AP2S1 FYTTD1 FERMT3 SETX S100A8 UBC CSTF3 EPS15 UBA5 RPL35A SMCHD1 YBEY APC MACROD1 ASAH1 PAFAH1B2
VAPA GCN1 HSPG2 UBA7 S100A7 ATP5F1B MARK2 CYFIP1 MAD1L1 RPLP1 UNC119 ERLIN1 KIF27 RPL37A YWHAB HNRNPC PDHB DARS1 VPS33B CUL3 ITGA5 KIF5C PSMB1 PNP MCRS1
DRG1 HNRNPA3 CCNA1 KRT5 RPS4X ATP2A3 SELENBP1 DIAPH3 RCC1 ASNS KRT15 KRT1 CARD10 PHF5A HNRNPR DHX9 INTS13 COPG2 GANAB LARP4B STX4 CSE1L TIAL1 ITGAV UBL4A
NFIC MAP2K4 EIF6 ADSL SRSF11 MYO1F HAP1 DYNLL1 PIN1 HSPA9 SRRM1 QKI BUB3 NRG1 ERCC4 RPS15A THOC2 KRT85 NDUFA9 PMVK PPA1 PPT1 DYNC1I2 TRAP1 NARS1
CWC15 NELFCD CDKN2AIP LSM2 ACOT13 CDC20 PPM1D LSM3 TRMT1L KMT2D SSBP1 SPTAN1 POLR2C ARHGAP4 RPL31 ARF4 PPP2R5B AARS1 PLEC MED12L UCHL5 SNW1 LMAN2 PPP1CA GOLGB1
RTRAF UBE2C PES1 STK10 TTLL12 DCD GNL3 SCFD2 ANXA11 RAB5C ILF2 PKP3 HP1BP3 NOMO1 PKN1 EMD CTPS2 MTREX RAD50 TXN ACTR5 CTNND1 CAVIN1 KIF5B PRKAB1
NUMA1 ANXA1 EIF4E ARFGEF2 PYCR1 UBR4 HSP90AA2P CD2AP KCMF1 RBM45 ATP6V1H SLC25A1 SDF2 EIF4A3 PPP1CB IGF2BP2 TOMM34 AHNAK VPS33A RPL24 POLR1C TRIP12 MIF NUP210 ACTG1
MRPS34 SURF4 MTA2 TMPO PRKCA RACK1 HYOU1 TNPO2 SUCLA2 RAP1B CORO1B DPYSL2 CUL4A PHB1 PELO LGALS1 EIF3E GPS2 FLNB ZWILCH SMN2 EIF3L PRPF40A USP48 EFTUD2
NUP37 ARGLU1 SRSF9 CNOT11 NFRKB RPA2 TBKBP1 SMURF2 PSMD8 NIBAN2 SF3A1 H2AC1 PSMG1 RBM10 BRD2 PIGK NCKAP1L ATP5PO EEF2 PSMB5 SEC23A NCAPH RAE1 CAND1 DNM3
SLX4 SETDB1 TFRC CKS1B PCMT1 LRRC40 COPS7A ALDH2 EIF3K RPS26 ERAL1 RBM17 KIF4A GPRC5A SEPTIN2 GLI3 POLR2A POLR1A ANAPC5 PRKAG1 YWHAZ WDR77 CAMK1D RBMX LRPPRC
ATRX OGDHL GTF3C1 IQGAP1 PAK1 ZNF638 COPS3 NACA RAD23B ARF6 ARFIP1 MAP4 POLR3E RPS27A PSMD3 HDAC1 DLST UBD CSNK1A1L UBE2D1 MARK3 LDHB PSMA2 DLAT RPS7
DBN1 POLDIP3 LCP1 SMARCD1 EXOC5 TUBB4A AFDN ATAD3B DDX23 SRSF5 TUBB2A FUBP3 SEC63 EPN1 GATAD2A RAD21 MRE11 RPS11 STXBP2 PRPF19 PRPF3 CHEK1 PLEKHA7 PSMA6 PNN
FHOD1 STAT3 INTS1 NUAK1 TWF1 TNK1 NUDC XPO7 HNRNPH2 HIP1R PUF60 MATR3 SHOC2 EIF2B4 RNF130 GOLGA7 ATP2B2 LMNB1 ELF2 RAB7A CCAR1 KPNA1 AP2A1 ATG7 RPS28
RNPEP RPL4 PARP4 VRK1 KIF2C NCSTN CALR EIF4G3 RPL30 PPL NAT10 SFPQ BOLA2 TBC1D15 PRKAG2 DDX18 UCHL3 ANAPC4 TRRAP EIF3B SRPRA GTF3C4 ARCN1 PCF11 SMC3
KARS1 HDLBP PRKACB PPIH LRRC1 CHMP2A FIP1L1 CIRBP FLOT1 MAD2L1 SCAMP3 RACGAP1 CDC16 PPP2R5D KRT77 CCNB1 ANAPC7 LRRC8C DDX41 NHP2 MTHFD1 KPNA2 TGM2 USP14 USP9Y
KRT80 CACYBP LANCL1 SNX3 PPP2R2A RSL1D1 EXOC4 RING1 MAP2K2 OLA1 MCM3 IPO5 PTPN11 SSUH2 BLVRB DIMT1 SPEN DNAJA1 RPS2 PRMT6 SNRNP200 AP1B1 ROCK2 UBN1 RPL18A
AFG2A SERBP1 EPRS1 VAMP8 USO1 GFPT1 PFKL PFKP KIF21A CALM1 LAMB2 KRT2 TP53BP1 PPP2R5A RALY RPS20 EEF1E1 PAK4 NIPBL SEC23B ACACA STMN1 PRMT5 EIF5 DPF2
XPOT TRIP13 ANLN TNIK KRT34 TUBA3E EWSR1 EXOC7 KIFBP SNAPC4 DCLRE1B RPN1 MELK CSDE1 PDLIM7 CPSF2 MED16 TLN1 EIF3F VDAC1 MORF4L2 TKT PCM1 TUBB4B USP39
SNX12 CUL1 SUPT16H ITGA4 EIF4H NAPG KRT6A FKBP10 DCTN1 ITGB1 BTAF1 DHCR7 HSPE1 IK RPL18 PSMC4 BCAP31 H4C6 KANK2 CLIC5 CORO1C TSG101 ACADM BCAS2 SMARCC2
MYH11 COPB1 GSPT1 OPLAH HERC2 ELMO2 RPS6KA2 ECT2 RTCB SPTBN1 XRN2 RPS24 ACTN4 SRI GPT2 TUBAL3 PSMA5 ERGIC3 TCP1 KRT33B CCT5 PIM1 FBXO22 TMED10 TPP1
DNAJC13 MYH4 CPNE3 DNAJC9 NR2C2 ACO2 KRT84 CAT ATG4B TBL1XR1 DSC1 RBM12 XPO4 GNA13 H1-5 NR2F6 HSPD1 VSIG8 IGF2BP3 YY1 ABCD3 COPS8 GTF3C3 U2SURP RPL23
ARAP1 CTTN EIF3D SMAD3 STAT5B SREK1 GART NUCLEOLIN GSTK1 IPO9 SMC4 EIF2S3 LMNA HTATSF1 CHD7 ENO1 ARL2 SCYL1 NQO1 ARG1 TECR EHD4 RPL13A BRIX1 CTNNA1
HSP90AB2P AK2 EBNA1BP2 PPP2R5C ARID1A ST13 NAPA ANKRD17 CFL1 RPS14 ACTN1 RAN RIOK1 PLIN3 UBE3C SRM SRP19 MSH6 LARP1 KHSRP RAD23A MCM4 AKR1C1 DHCR24 MYO15B
RBM3 RBM4 HSPB1 PTBP2 GNAT3 CAPN1 GSTP1 PI4KA PSMD13 RBM15 EZR SUFU TANK MARK4 EPB41 C1QBP HNRNPL CNOT10 DDX6 CCSER2 GAPDH ANAPC10 MED12 GFPT2 MRPL19
KRT6B COPE RFC5 PSMG2 RELA ATP1A4 CLGN ZNF326 PCBP2 PLK1 CCT2 GTPBP4 XPO5 NOP2 CHD1L NCBP1 LYZ SERPINB8 CELF2 PRDX6 DDX17 RPL29 SMAD5 SLC25A12 HNRNPD
PDHA1 RPS3 RPL13 LYPLA2 GRK3 NUP107 YTHDF2 GSN SMARCB1 MPP2 APP TAF12 SUMO1 GNA12 MYH9 EME1 HAUS7 LSM4 GTPBP1 PRKCB TUBA4A
